Organism: Danio rerio
Source: Gene Ontology annotations
Aspect: biological process
Evidence codes: IEA electronic annotation

Genes annotated directly: involved in, IEA (9):
- dkc1 (dyskerin pseudouridine synthase 1)
- mettl16 (methyltransferase 16, N6-methyladenosine)
- pus1 (pseudouridine synthase 1)
- pus7l (pseudouridine synthase 7 like)
- pusl1 (pseudouridine synthase like 1)
- rpusd1 (RNA pseudouridine synthase domain containing 1)
- rpusd2 (RNA pseudouridine synthase domain containing 2)
- rpusd4 (RNA pseudouridine synthase D4)
- trub2 (TruB pseudouridine (psi) synthase family member 2)

Further genes annotated to more specific terms (84):
- cdkal1 (CDKAL1 threonylcarbamoyladenosine tRNA methylthiotransferase)
- tfb1m (transcription factor B1, mitochondrial)
- dalrd3 (DALR anticodon binding domain containing 3)
- tp53rk (TP53 regulating kinase)
- trmt10a (tRNA methyltransferase 10A)
- trmt44 (tRNA methyltransferase 44 homolog)
- nsun6 (NOP2/Sun RNA methyltransferase 6)
- tyw1 (tRNA-yW synthesizing protein 1 homolog (S. cerevisiae))
- dtwd2 (DTW motif tRNA-uridine aminocarboxypropyltransferase 2)
- tgs1 (trimethylguanosine synthase 1)
- mettl3 (methyltransferase like 3)
- elp3 (elongator acetyltransferase complex subunit 3)
- wtap (WT1 associated protein)
- nop2 (NOP2 nucleolar protein homolog (yeast))
- elp2 (elongator acetyltransferase complex subunit 2)
- mettl1 (methyltransferase 1, tRNA methylguanosine)
- tarbp1 (TAR (HIV-1) RNA binding protein 1)
- sepsecs (Sep (O-phosphoserine) tRNA:Sec (selenocysteine) tRNA synthase)
- alkbh8 (alkB homolog 8, tRNA methyltransferase)
- ftsj3 (FtsJ RNA 2'-O-methyltransferase 3)
- tyw3 (tRNA-yW synthesizing protein 3 homolog (S. cerevisiae))
- si:ch211-225b11.4 (si:ch211-225b11.4)
- wdr4 (WD repeat domain 4)
- elp4 (elongator acetyltransferase complex subunit 4)
- tyw2 (tRNA wybutosine-synthesizing protein 2)
- adarb1a (adenosine deaminase RNA specific B1a)
- mepcea (methylphosphate capping enzyme a)
- dimt1l (DIM1 dimethyladenosine transferase 1-like (S. cerevisiae))
- nsun3 (NOP2/Sun RNA methyltransferase 3)
- kti12 (KTI12 chromatin associated homolog)
- mocs3 (molybdenum cofactor synthesis 3)
- qtrt2 (queuine tRNA-ribosyltransferase accessory subunit 2)
- ctu2 (cytosolic thiouridylase subunit 2 homolog (S. pombe))
- wdr6 (WD repeat domain 6)
- elp1 (elongator acetyltransferase complex subunit 1)
- naf1 (nuclear assembly factor 1 homolog (S. cerevisiae))
- adar (adenosine deaminase RNA specific)
- si:ch211-153b23.4 (si:ch211-153b23.4)
- nop10 (NOP10 ribonucleoprotein homolog (yeast))
- trmt6 (tRNA methyltransferase 6 non-catalytic subunit)
- mrm1 (mitochondrial rRNA methyltransferase 1 homolog (S. cerevisiae))
- trmt5 (tRNA methyltransferase 5)
- tyw5 (tRNA-yW synthesizing protein 5)
- si:ch211-153b23.3 (si:ch211-153b23.3)
- dus3l (dihydrouridine synthase 3 like)
- rnmt (RNA (guanine-7-) methyltransferase)
- nsun5 (NOP2/Sun RNA methyltransferase 5)
- nhp2 (NHP2 ribonucleoprotein homolog (yeast))
- adarb2 (adenosine deaminase RNA specific B2 (inactive))
- mettl2a (methyltransferase 2A, methylcytidine)
- ctu1 (cytosolic thiouridylase subunit 1 homolog (S. pombe))
- tprkb (Tp53rk binding protein)
- dus4l (dihydrouridine synthase 4 like)
- mettl14 (methyltransferase 14, N6-adenosine-methyltransferase non-catalytic subunit)
- qtgal (queuosine-tRNA galactosyltransferase)
- dtwd1 (DTW motif tRNA-uridine aminocarboxypropyltransferase 1)
- elp6 (elongator acetyltransferase complex subunit 6)
- henmt1 (HEN methyltransferase 1)
- mettl25b (methyltransferase like 25B)
- larp7 (La ribonucleoprotein 7, transcriptional regulator)
- mettl5 (methyltransferase 5, N6-adenosine)
- ftsj1 (FtsJ RNA 2'-O-methyltransferase 1)
- dus2 (dihydrouridine synthase 2)
- osgep (O-sialoglycoprotein endopeptidase)
- qtrt1 (queuine tRNA-ribosyltransferase 1)
- trit1 (tRNA isopentenyltransferase 1)
- osgepl1 (O-sialoglycoprotein endopeptidase-like 1)
- phyhd1 (phytanoyl-CoA dioxygenase domain containing 1)
- mto1 (mitochondrial tRNA translation optimization 1)
- thumpd1 (THUMP domain containing 1)
- trmt10b (tRNA methyltransferase 10B)
- fdxacb1 (ferredoxin-fold anticodon binding domain containing 1)
- elp5 (elongator acetyltransferase complex subunit 5)
- adat2 (adenosine deaminase tRNA specific 2)
- gar1 (GAR1 ribonucleoprotein)
- urm1 (ubiquitin related modifier 1)
- dus1l (dihydrouridine synthase 1 like)
- gtpbp3 (GTP binding protein 3, mitochondrial)
- a1cf (apobec1 complementation factor)
- adad2 (adenosine deaminase domain containing 2)
- thg1l (tRNA-histidine guanylyltransferase 1-like)
- trmt61b (tRNA methyltransferase 61B)
- trmu (tRNA 5-methylaminomethyl-2-thiouridylate methyltransferase)
- qtman (queuosine-tRNA mannosyltransferase)

GO term: RNA modification
The covalent alteration of one or more nucleotides within an RNA molecule to produce an RNA molecule with a sequence that differs from that coded genetically.
Identifier: GO:0009451
Parent terms: is a RNA metabolic process; is a macromolecule modification
Child terms with annotated genes: rRNA modification (17); RNA methylation (34); pseudouridine synthesis (12); tRNA modification (59); base conversion or substitution editing (6); mRNA modification (8); oxidative RNA demethylation (1); snRNA modification (6); mitochondrial RNA modification (5)
